SNRNP40 (Homo sapiens): relations recorded in MSigDB transcription factor motif sets

SNRNP40 has its expression controlled by ATF4; CREB1; TFDP1.